nuclear replication fork
Candida dubliniensis CD36, Gene Ontology annotations

The Y-shaped region of a nuclear replicating DNA molecule, resulting from the separation of the DNA strands and in which the synthesis of new strands takes place. Also includes associated protein complexes.

Identifier: GO:0043596
Parent terms: is a replication fork; part of nuclear chromosome
Child terms with annotated genes: nuclear replisome (3)
Aspect: cellular component
Evidence codes: IEA electronic annotation

Genes annotated directly (3):
- DNA2 (bifunctional ATP-dependent DNA helicase/ssDNA endodeoxyribonuclease): located in, IEA
- POL30 (proliferating cell nuclear antigen): located in, IEA
- CD36_22530 (protein kinase activating protein): located in, IEA

Further genes annotated to more specific terms (3):
POL32, POL3, HYS2
